Organism: Homo sapiens
Source: miEAA, NPInter mature

microRNAs (2):
- hsa-miR-106a-3p
- hsa-miR-370-3p

microRNA set: AP000265.1
